negative regulation of hematopoietic stem cell differentiation
Rattus norvegicus, Gene Ontology annotations

Any process that stops, prevents or reduces the frequency, rate or extent of hematopoietic stem cell differentiation.

Identifier: GO:1902037
Synonyms: down regulation of haematopoietic stem cell differentiation; down regulation of haemopoietic stem cell differentiation; down regulation of hematopoietic stem cell differentiation; down regulation of hemopoietic stem cell differentiation; down-regulation of haematopoietic stem cell differentiation; down-regulation of haemopoietic stem cell differentiation
Parent terms: is a negative regulation of hematopoietic progenitor cell differentiation; is a regulation of hematopoietic stem cell differentiation; is a negative regulation of stem cell differentiation
Regulates: negatively regulates hematopoietic stem cell differentiation
Aspect: biological process
Evidence codes: IEA electronic annotation; ISO sequence orthology; ISS sequence or structural similarity

Genes annotated directly (5):
- Hspa9 (heat shock protein family A (Hsp70) member 9): involved in, ISS; IEA; ISO
- N4bp2l2 (NEDD4 binding protein 2-like 2): involved in, ISO
- Nfe2l2 (NFE2 like bZIP transcription factor 2): involved in, IEA; ISO
- Tcf15 (transcription factor 15): involved in, IEA; ISO
- Tmsb4x (thymosin beta 4, X-linked): involved in, ISO
